# carnosine metabolic process

Organism: Mus musculus
Source: Gene Ontology annotations
Aspect: biological process
Evidence codes: IBA biological aspect of ancestor; IEA electronic annotation; ISO sequence orthology; ISS sequence or structural similarity

The chemical reactions and pathways involving the dipeptide beta-alanyl-L-histidine (carnosine).

Genes annotated directly (1):
- Carnmt1 (carnosine N-methyltransferase 1): involved in, ISS; IBA; ISO; IEA

Further genes annotated to more specific terms (1):
- Carns1 (carnosine synthase 1)

Identifier: GO:0035498
Synonyms: carnosine metabolism
Parent terms: is a amino acid metabolic process; is a carboxylic acid metabolic process
Child terms with annotated genes: carnosine biosynthetic process (1)
